Organism: Canis lupus familiaris
Source: Gene Ontology annotations
Aspect: molecular function
Evidence codes: IEA electronic annotation

Genes annotated directly (2):
- NECAB2 (N-terminal EF-hand calcium binding protein 2): enables, IEA
- PRNP (prion protein): enables, IEA

GO term: type 5 metabotropic glutamate receptor binding
Binding to a type 5 metabotropic glutamate receptor.
Identifier: GO:0031802
Parent terms: is a G protein-coupled glutamate receptor binding
